clathrin-coated vesicle
Gallus gallus, Gene Ontology annotations

A vesicle with a coat formed of clathrin connected to the membrane via one of the clathrin adaptor complexes.

Identifier: GO:0030136
Parent terms: is a coated vesicle
Child terms with annotated genes: trans-Golgi network transport vesicle (29); clathrin-coated vesicle membrane (44); Weibel-Palade body (4); clathrin-coated endocytic vesicle (18); clathrin-sculpted vesicle (2)
Aspect: cellular component
Evidence codes: IBA biological aspect of ancestor; IDA direct assay; IEA electronic annotation

Genes annotated directly (7):
- TTR (transthyretin): located in, IDA PMID:7548118
- MYO6 (myosin VI): located in, IDA PMID:11447109; IEA
- SNX18 (sorting nexin 18): colocalizes with, IEA
- RBP4 (retinol binding protein 4): located in, IDA PMID:7548118
- HAX1 (HCLS1 associated protein X-1): is active in, IBA
- GAS7 (growth arrest specific 7): is active in, IBA
- LOC101748987 (FCH domain only protein 1-like): is active in, IBA

Genes annotated directly: located in, IEA (31):
- SORT1 (sortilin 1)
- DAB2 (DAB adaptor protein 2)
- ASTN2 (astrotactin 2)
- SH3BP4 (SH3 domain binding protein 4)
- DVL1 (dishevelled segment polarity protein 1)
- RAB35 (RAB35, member RAS oncogene family)
- DENND1B (DENN domain containing 1B)
- TNK2 (tyrosine kinase non receptor 2)
- EPS15 (epidermal growth factor receptor pathway substrate 15)
- DNAJC6 (DnaJ heat shock protein family (Hsp40) member C6)
- VAMP3 (vesicle-associated membrane protein 3)
- AP1G1 (adaptor related protein complex 1 gamma 1 subunit)
- VPS33A (VPS33A core subunit of CORVET and HOPS)
- PIK3C2A (phosphatidylinositol-4-phosphate 3-kinase catalytic subunit type 2 alpha)
- HEATR5B (HEAT repeat containing 5B)
- A0A8V0ZNI0
- VPS11 (VPS11 core subunit of CORVET and HOPS complexes)
- GAK (cyclin G associated kinase)
- RNF216 (ring finger protein 216)
- OCRL (OCRL, inositol polyphosphate-5-phosphatase)
- PHETA2 (PH domain containing endocytic trafficking adaptor 2)
- ABCB1LA (ATP-binding cassette, sub-family B (MDR/TAP), member 1-like A)
- SCYL2 (SCY1 like pseudokinase 2)
- PHETA1 (PH domain containing endocytic trafficking adaptor 1)
- VPS33B (VPS33B late endosome and lysosome associated)
- CLTC (clathrin heavy chain)
- CLTCL1 (clathrin, heavy chain-like 1)
- STON2 (stonin 2)
- GGA2 (golgi associated, gamma adaptin ear containing, ARF binding protein 2)
- VPS41 (VPS41 subunit of HOPS complex)
- LMBRD1 (LMBR1 domain containing 1)

Genes annotated directly: is active in, IBA | located in, IEA (10):
PICALM, PICALML, CLVS2, GPR107, A0A8V0YRI6, CLVS1, DENND1A, SNAP91, HIP1, HIP1R

Further genes annotated to more specific terms (56):
- DBNL (drebrin like)
- PI4K2A (phosphatidylinositol 4-kinase type 2 alpha)
- APOLD1 (apolipoprotein L domain containing 1)
- ATP6AP2 (ATPase H+ transporting accessory protein 2)
- RAB8A (RAB8A, member RAS oncogene family)
- ATP6V1B2 (ATPase H+ transporting V1 subunit B2)
- MYO1E (myosin IE)
- AFTPH (aftiphilin)
- SLC30A3 (solute carrier family 30 member 3)
- FURIN (furin, paired basic amino acid cleaving enzyme)
- RAB8B (RAB8B, member RAS oncogene family)
- AP2B1 (adaptor related protein complex 2 beta 1 subunit)
- ATP6V0C (ATPase H+ transporting V0 subunit c)
- ATP6V1D (ATPase H+ transporting V1 subunit D)
- AP3B1 (adaptor related protein complex 3 beta 1 subunit)
- ATP6V0B (ATPase H+ transporting V0 subunit b)
- A0A8V1ABB1
- RAB26 (RAB26, member RAS oncogene family)
- NECAP2 (NECAP endocytosis associated 2)
- TBC1D5 (TBC1 domain family member 5)
- UNC13D (unc-13 homolog D)
- ATP7A (ATPase, Cu++ transporting, alpha polypeptide)
- STON1 (stonin 1)
- ATP6V0A1 (ATPase H+ transporting V0 subunit a1)
- AP2M1 (adaptor related protein complex 2 mu 1 subunit)
- ATP6V1H (ATPase H+ transporting V1 subunit H)
- REEP6 (receptor accessory protein 6)
- SYNRG (synergin gamma)
- CLTB (clathrin light chain B)
- AP1B1 (adaptor related protein complex 1 beta 1 subunit)
- TYRP1 (tyrosinase related protein 1)
- GOPC (golgi associated PDZ and coiled-coil motif containing)
- ADCY8 (adenylate cyclase 8)
- AP2S1 (adaptor related protein complex 2 sigma 1 subunit)
- INPP5F (inositol polyphosphate-5-phosphatase F)
- RASSF9 (Ras association domain family member 9)
- CLTA (clathrin light chain A)
- STEAP2 (STEAP2 metalloreductase)
- AP3B2 (adaptor related protein complex 3 beta 2 subunit)
- ECE1 (endothelin converting enzyme 1)
- AP1M1 (adaptor related protein complex 1 mu 1 subunit)
- AP2A2 (adaptor related protein complex 2 alpha 2 subunit)
- CLINT1 (clathrin interactor 1)
- EPN2 (epsin 2)
- NECAP1 (NECAP endocytosis associated 1)
- AP4B1 (adaptor related protein complex 4 beta 1 subunit)
- CEMIP (cell migration inducing hyaluronan binding protein)
- IGF2R (insulin like growth factor 2 receptor)
- TGOLN2 (trans-golgi network protein 2)
- CLBA1 (clathrin binding box of aftiphilin containing 1)
- AP1S3 (adaptor related protein complex 1 sigma 3 subunit)
- SLC18A3 (solute carrier family 18 member A3)
- LOC107050649 (AP-1 complex subunit sigma-1A-like)
- VWF (von Willebrand factor)
- CLRN1 (clarin 1)
- AP1S2 (adaptor related protein complex 1 sigma 2 subunit)
